ZNF598 (zinc finger protein 598, E3 ubiquitin ligase)
Homo sapiens, ChEA3 tissue library, upper GI

Content: genes co-expressed with the factor in samples of this tissue

Co-expressed genes (300):
SP6, PSKH1, FBXL19, ATP5F1B, TBC1D2, DCTN1, FURIN, ARHGDIA, NACC1, F8A3, LIMK2, CCDC71, SLC25A5, PTPRU, DHCR24, ARMC5, SAPCD2, ILRUN, USP20, PPAN-P2RY11, TUBA4A, RUSF1, RP4-669L17.8, PCSK9, UAP1L1,
CLUH, EIF4G1, DLST, IRAK1, MTSS2, P4HB, SACK1D, AGRN, DAPK3, VAV2, SMARCD2, TPD52L2, SACK1H, ESRRA, BCR, ANXA8, NUTM2G, UGT1A6, IFRD2, ALDOA, KCNJ12, ITGB4, CARM1, GALNT2, PFKP,
TEKTIP1, MARS1, SLCO4A1, FKBP8, INTS1, TFRC, IRF6, CD82, SREBF2, POM121, RP11-274B21.4, HYOU1, NOP2, MROH6, NSMF, ISY1-RAB43, HCG4P3, RANGAP1, PLEC, ATP5F1BP1, ZNF410, LRRC20, UBQLN1, TSSK6, PRPF19,
ACTG1P1, LMNA, RECQL4, MYH9, RCC2, MAZ, RNPEP, RPS6KA4, CD44, SCRIB, AL358852.1, HELZ2, HOXA10, BAHD1, RP4-730K3.3, ENTPD6, MANEAL, U2AF2, MAP7D1, HR, NAPRT, PTGES2, GPC1, RP11-578O24.2, CAPN1,
DDR1, AHCY, ATP1A1, TEX261, CAPZB, MTX1, FAM53A, ACTN4, APH1A, TRIM28, TSSK5P, CS, UGT1A3, CSTF2, SLC27A4, AEN, PXN, CENPB, FASN, BST2, TP53TG5, SNX18P8, RPL7P60, CEP170B, GANAB,
SEPTIN9, EYA2, STEAP3, RPTOR, SLC16A1, DPP3, IRX4, COL17A1, GALNT14, MINK1, PPP1R17, EIF3B, ATXN2L, RAG1, KLK4, LAMA5, LAMB3, NFE2L1, MYO1E, HCRT, GJB5, FLII, RP11-520B13.8, CARD11, UBALD1,
SCD, PSMD3, ITGA6, TPM4, CTSZ, CHMP4B, MSN, MMP14, USP9YP13, DLG5, RAVER1, ITGA3, ANAPC2, SRCAP, AC024937.6, TTLL12, HNRNPA1P36, SLC25A43, AP1B1, GARS1, GAPDH, PTBP3, BNC1, CDH3, TKT,
SMG5, TET3, BCAR3, PLEKHM2, OGDHL, RP11-451M19.2, ULBP3, ANO1, PKM, EEF2, CCT3, LY6G6D, ABHD16B, CKMT1A, MPRIP, GJA3, KCNJ4, RP11-603B24.2, TNS4, IFFO2, PTPRF, CSNK2A2, MTOR, SACK1G, PGAM1,
RHOD, EIF4G2, RP11-809N8.5, WASHC5, MFN2, KIF1C, ULBP2, CDC25B, ANKRD27, CES2, MOGS, PSMD2, SUN1, HNRNPA1P35, HOXD13, ENO1, SURF4, ATG9A, SLC39A7, TUBA1C, FBXW5, CYP26C1, ZNF768, OAS3, TTC7A,
KLRG2, GTF2IP14, SLC1A5, HDAC7, SLC3A2, ZIC5, MYBBP1A, RP11-486G15.1, TOMM40, TOR4A, AL589743.1, SERPINB5, MICALL1, AC005077.14, LGALS3BP, IGLV5-52, SENP3, AKT1, EIF3FP3, MDFI, RP11-146E13.5, MTCO2P11, DIAPH1, CAPN15, RP11-262H14.5,
NDOR1, RP11-80H5.5, RP1-4G17.5, NECTIN1, VDR, PRPS1P2, PSAT1, ARHGEF16, SNRNP70, BCAM, HSFX1, PHB1P9, PRDX1P1, SPR, GLUD1, EHD4, RPS2P5, PRRC2A, GOT2, PRNP, RP11-500M8.7, ADGRG1, PDIA3, AK4, CLSTN1,
RP11-296O14.2, C17orf107, PPP1R26, VAX2, CCNQ, ASS1, MAFA, HK1, GJB3, DYNC1H1, USP5, PFN1, GPR75-ASB3, LAMP1, UPF1, RP11-565P22.6, YWHAG, HDGF, SLC39A1, NGEF, ABCA2, PRDX1, COCH, HOXC10, PLS3
